Onchocerca volvulus: curated Gene Ontology annotations
Source: UniProt-GOA
Evidence codes: IDA direct assay; IGI genetic interaction; IMP mutant phenotype; IPI physical interaction; ISS sequence or structural similarity

ATP hydrolysis activity (molecular function, GO:0016887)
- act-1a (Actin-1): enables, ISS
- act-2b (Actin-2): enables, ISS

copper ion binding (molecular function, GO:0005507)
- sod-4 (Extracellular superoxide dismutase [Cu-Zn]): enables, IDA PMID:35647680

cysteine-type carboxypeptidase activity (molecular function, GO:0016807)
- cpz (Cathepsin Z): enables, ISS

cysteine-type endopeptidase inhibitor activity (molecular function, GO:0004869)
- P22085 (Onchocystatin): enables, IDA PMID:12704112; enables, IDA PMID:1512269

dopachrome isomerase activity (molecular function, GO:0004167)
- mif1 (Macrophage migration inhibitory factor homolog 1): enables, ISS

fatty acid binding (molecular function, GO:0005504)
- far-1 (Fatty-acid and retinol-binding protein 1): enables, IDA PMID:9368002; enables, IDA PMID:10693749; enables, IDA PMID:12106870

identical protein binding (molecular function, GO:0042802)
- sod-4: enables, IDA PMID:35647680; enables, IDA PMID:9274879

peroxiredoxin activity (molecular function, GO:0051920)
- TSA (1-Cys peroxiredoxin): enables, ISS

phenylpyruvate tautomerase activity (molecular function, GO:0050178)
- mif1: enables, ISS

protein binding (molecular function, GO:0005515)
- Q7YZX3 (Enolase): enables, IPI with UniProtKB:P00747 PMID:12818429

protein homodimerization activity (molecular function, GO:0042803)
- sod-4: enables, IDA PMID:35647680; enables, IDA PMID:9274879

retinol binding (molecular function, GO:0019841)
- far-1: enables, IDA PMID:9368002; enables, IDA PMID:12106870

serine-type endopeptidase activity (molecular function, GO:0004252)
- Bli (Endoprotease bli): enables, IDA PMID:12855702

serine-type endopeptidase inhibitor activity (molecular function, GO:0004867)
- Q2VMU2 (Serine protease inhibitor 1): enables, IDA PMID:16186127

superoxide dismutase activity (molecular function, GO:0004784)
- sod-4: enables, IDA PMID:9274879

zinc ion binding (molecular function, GO:0008270)
- sod-4: enables, IDA PMID:35647680

cytoplasm (cellular component, GO:0005737)
- Q7YZX3: located in, IDA PMID:12818429
- ran-1 (GTP-binding nuclear protein Ran): located in, ISS

extracellular region (cellular component, GO:0005576)
- far-1: located in, IDA PMID:7770083; located in, IDA PMID:12106870
- hsp70 (Heat shock 70 kDa protein): located in, IDA PMID:38668248
- cpz: located in, IDA PMID:8939969
- mif1: located in, ISS
- sod-4: located in, IDA PMID:9274879

nuclear envelope (cellular component, GO:0005635)
- ran-1: located in, ISS

nucleus (cellular component, GO:0005634)
- Q7YZX3: located in, IDA (part of hypodermis; part of uterine epithelium) PMID:12818429
- ran-1: located in, ISS

secretory vesicle (cellular component, GO:0099503)
- cpz: located in, IDA PMID:8939969

biological process involved in interaction with host (biological process, GO:0051701)
- Q7YZX3: involved in, IMP in interaction with taxon 9606 PMID:12818429

dibasic protein processing (biological process, GO:0090472)
- Bli: involved in, IDA PMID:12855702

ecdysis, collagen and cuticulin-based cuticle (biological process, GO:0042395)
- cpz: involved in, IMP PMID:8939969; involved in, IMP PMID:5555728
- Q2VMU2: involved in, IGI with UniProtKB:Q2VMU1 PMID:16186127
- Q2VMU1 (Serine protease inhibitor 2): involved in, IGI with UniProtKB:Q2VMU2 PMID:16186127
- Q9BJM3 (Cathepsin L-like): involved in, IMP PMID:5555728

negative regulation of endopeptidase activity (biological process, GO:0010951)
- Q2VMU2: involved in, IDA PMID:16186127

protein homotrimerization (biological process, GO:0070207)
- mif1: involved in, IDA PMID:39503735

removal of superoxide radicals (biological process, GO:0019430)
- sod-4: involved in, IDA PMID:9274879

superoxide metabolic process (biological process, GO:0006801)
- sod-4: involved in, IDA PMID:9274879

zymogen activation (biological process, GO:0031638)
- Bli: involved in, IDA PMID:12855702
